Organism: Mus musculus
Source: Gene Ontology annotations
Aspect: molecular function
Evidence codes: IBA biological aspect of ancestor

Genes annotated directly (1):
- Hykk (hydroxylysine kinase 1): enables, IBA

Further genes annotated to more specific terms (1):
- Aldh18a1 (aldehyde dehydrogenase 18 family, member A1)

GO term: amino acid kinase activity
Catalysis of the transfer of a phosphate group, usually from ATP, to an amino acid substrate.
Identifier: GO:0019202
Parent terms: is a kinase activity
Child terms with annotated genes: glutamate 5-kinase activity (1); hydroxylysine kinase activity (1)
